# transport vesicle

Organism: Homo sapiens
Source: Harmonizome dataset COMPARTMENTS Curated Protein Localization Evidence Scores
Set type: cellular component
Association: protein-cellular component associations by integrating evidence from manual literature curation
Measurement: association by literature curation

Any of the vesicles of the constitutive secretory pathway, which carry cargo from the endoplasmic reticulum to the Golgi, between Golgi cisternae, or to destinations within or outside the cell. (Gene Ontology, GO_0030133)

Genes (124):
- YIPF5 (Yip1 domain family member 5)
- AFTPH (aftiphilin)
- SPX (spexin hormone)
- STEAP2 (STEAP2 metalloreductase)
- GOPC (golgi associated PDZ and coiled-coil motif containing)
- BLOC1S3 (biogenesis of lysosomal organelles complex 1 subunit 3)
- BLOC1S5 (biogenesis of lysosomal organelles complex 1 subunit 5)
- ECPAS (Ecm29 proteasome adaptor and scaffold)
- NRSN1 (neurensin 1)
- PRG2 (proteoglycan 2, pro eosinophil major basic protein)
- IL33 (interleukin 33)
- CNST (consortin, connexin sorting protein)
- SYTL2 (synaptotagmin like 2)
- SEC31A (SEC31 homolog A, COPII component)
- TICAM2 (TIR domain containing adaptor molecule 2)
- RASSF9 (Ras association domain family member 9)
- SEC24D (SEC24 homolog D, COPII component)
- SEC24C (SEC24 homolog C, COPII component)
- NTS (neurotensin)
- AP1G2 (adaptor related protein complex 1 subunit gamma 2)
- FURIN (furin, paired basic amino acid cleaving enzyme)
- VMA21 (vacuolar ATPase assembly factor VMA21)
- AP2M1 (adaptor related protein complex 2 subunit mu 1)
- RAB11A (RAB11A, member RAS oncogene family)
- OVGP1 (oviductal glycoprotein 1)
- NCALD (neurocalcin delta)
- LMAN2L (lectin, mannose binding 2 like)
- RAB14 (RAB14, member RAS oncogene family)
- UNC13D (unc-13 homolog D)
- SEC13 (SEC13 homolog, nuclear pore and COPII component)
- SREBF1 (sterol regulatory element binding transcription factor 1)
- SREBF2 (sterol regulatory element binding transcription factor 2)
- AP2A1 (adaptor related protein complex 2 subunit alpha 1)
- TMED9 (transmembrane p24 trafficking protein 9)
- TMED7 (transmembrane p24 trafficking protein 7)
- KLHL12 (kelch like family member 12)
- RAB27B (RAB27B, member RAS oncogene family)
- PCSK1 (proprotein convertase subtilisin/kexin type 1)
- PCSK2 (proprotein convertase subtilisin/kexin type 2)
- HCK (HCK proto-oncogene, Src family tyrosine kinase)
- RAB27A (RAB27A, member RAS oncogene family)
- SPG21 (SPG21 abhydrolase domain containing, maspardin)
- BLOC1S6 (biogenesis of lysosomal organelles complex 1 subunit 6)
- CPA3 (carboxypeptidase A3)
- AP1S1 (adaptor related protein complex 1 subunit sigma 1)
- IGF2R (insulin like growth factor 2 receptor)
- SYT1 (synaptotagmin 1)
- SLC17A7 (solute carrier family 17 member 7)
- RAB3A (RAB3A, member RAS oncogene family)
- HLA-DPB1 (major histocompatibility complex, class II, DP beta 1)
- BGN (biglycan)
- CA4 (carbonic anhydrase 4)
- CD74 (CD74 molecule)
- HLA-DPA1 (major histocompatibility complex, class II, DP alpha 1)
- SEC24B (SEC24 homolog B, COPII component)
- VAMP2 (vesicle associated membrane protein 2)
- SEC23A (SEC23 homolog A, COPII component)
- ERG28 (ergosterol biosynthesis 28 homolog)
- YIPF3 (Yip1 domain family member 3)
- YIPF1 (Yip1 domain family member 1)
- MCFD2 (multiple coagulation factor deficiency 2, ER cargo receptor complex subunit)
- STX17 (syntaxin 17)
- HLA-DQB1 (major histocompatibility complex, class II, DQ beta 1)
- SYT13 (synaptotagmin 13)
- HLA-DQB3 (major histocompatibility complex, class II, DQ beta 3)
- HLA-DRA (major histocompatibility complex, class II, DR alpha)
- HLA-DQB2 (major histocompatibility complex, class II, DQ beta 2)
- TMEM168 (transmembrane protein 168)
- APH1B (aph-1B gamma-secretase subunit)
- SLC18A3 (solute carrier family 18 member A3)
- SLC18A2 (solute carrier family 18 member A2)
- SLC18A1 (solute carrier family 18 member A1)
- TGOLN2 (trans-golgi network protein 2)
- LMAN1 (lectin, mannose binding 1)
- YIPF2 (Yip1 domain family member 2)
- SEC24A (SEC24 homolog A, COPII component)
- AQP2 (aquaporin 2)
- SSPN (sarcospan)
- HLA-DQA2 (major histocompatibility complex, class II, DQ alpha 2)
- CRISPLD2 (cysteine rich secretory protein LCCL domain containing 2)
- B2M (beta-2-microglobulin)
- CAV2 (caveolin 2)
- TMEM187 (transmembrane protein 187)
- SYNRG (synergin gamma)
- SAR1B (secretion associated Ras related GTPase 1B)
- HLA-B (major histocompatibility complex, class I, B)
- GALNT15 (polypeptide N-acetylgalactosaminyltransferase 15)
- AP1AR (adaptor related protein complex 1 associated regulatory protein)
- HLA-E (major histocompatibility complex, class I, E)
- AQP6 (aquaporin 6)
- AP3S1 (adaptor related protein complex 3 subunit sigma 1)
- HLA-C (major histocompatibility complex, class I, C)
- HLA-A (major histocompatibility complex, class I, A)
- HLA-DRB5 (major histocompatibility complex, class II, DR beta 5)
- HLA-DRB4 (major histocompatibility complex, class II, DR beta 4)
- HLA-DRB1 (major histocompatibility complex, class II, DR beta 1)
- HLA-DRB3 (major histocompatibility complex, class II, DR beta 3)
- HLA-G (major histocompatibility complex, class I, G)
- HLA-F (major histocompatibility complex, class I, F)
- HLA-DQA1 (major histocompatibility complex, class II, DQ alpha 1)
- TMED10 (transmembrane p24 trafficking protein 10)
- NRSN2 (neurensin 2)
- PLEKHF2 (pleckstrin homology and FYVE domain containing 2)
- USO1 (USO1 vesicle transport factor)
- ANXA13 (annexin A13)
- ATP7A (ATPase copper transporting alpha)
- RAB8B (RAB8B, member RAS oncogene family)
- SLC2A4 (solute carrier family 2 member 4)
- APP (amyloid beta precursor protein)
- RAB11B (RAB11B, member RAS oncogene family)
- YIPF6 (Yip1 domain family member 6)
- RAB3D (RAB3D, member RAS oncogene family)
- SCAMP2 (secretory carrier membrane protein 2)
- PCSK9 (proprotein convertase subtilisin/kexin type 9)
- SEC23B (SEC23 homolog B, COPII component)
- VANGL2 (VANGL planar cell polarity protein 2)
- CLTCL1 (clathrin heavy chain like 1)
- SORT1 (sortilin 1)
- CLTA (clathrin light chain A)
- CLTC (clathrin heavy chain)
- CLTB (clathrin light chain B)
- RAB8A (RAB8A, member RAS oncogene family)
- PI4K2A (phosphatidylinositol 4-kinase type 2 alpha)
- SIPA1 (signal-induced proliferation-associated 1)
